# ITM2B

Organism: Homo sapiens
Source: miEAA, miRTarBase mature

microRNAs (10):
- hsa-miR-186-5p
- hsa-miR-670-3p
- hsa-let-7a-5p
- hsa-miR-320a-3p
- hsa-miR-100-5p
- hsa-miR-32-5p
- hsa-miR-99a-5p
- hsa-miR-25-3p
- hsa-miR-320b
- hsa-miR-95-5p
